GO term: box C/D sno(s)RNA binding
Species: Rattus norvegicus
Database: Gene Ontology annotations
Description: Binding to a box C/D small nucleolar RNA.
Identifier: GO:0034512
Parent terms: is a snoRNA binding
Aspect: molecular function
Evidence codes: IDA direct assay; IEA electronic annotation; ISO sequence orthology

Genes annotated directly (3):
- Nolc1 (nucleolar and coiled-body phosphoprotein 1): enables, IDA PMID:10679015; IDA PMID:12446766
- Snu13 (small nuclear ribonucleoprotein 13): enables, IEA; ISO
- Snu13l1 (small nuclear ribonucleoprotein 13 like 1): enables, IEA
